GO term: regulation of mitochondrial translation
Species: Mus musculus
Database: Gene Ontology annotations
Description: Any process that modulates the frequency, rate or extent of the chemical reactions and pathways resulting in the formation of proteins by the translation of mRNA in a mitochondrion.
Identifier: GO:0070129
Synonyms: regulation of mitochondrial protein anabolism; regulation of mitochondrial protein biosynthesis; regulation of mitochondrial protein formation; regulation of mitochondrial protein synthesis
Parent terms: is a regulation of translation; is a regulation of mitochondrial gene expression
Regulates: regulates mitochondrial translation
Child terms with annotated genes: negative regulation of mitochondrial translation (1); positive regulation of mitochondrial translation (19)
Aspect: biological process
Evidence codes: IBA biological aspect of ancestor; IEA electronic annotation; IMP mutant phenotype; ISO sequence orthology; ISS sequence or structural similarity

Genes annotated directly (7):
- Alkbh1 (alkB homolog 1, histone H2A dioxygenase): involved in, ISS; IEA; ISO
- Lrpprc (leucine-rich PPR-motif containing): acts upstream of or within, IMP (regulates mitochondrial translation) PMID:22045337 | involved in, IBA
- Mtg1 (mitochondrial ribosome-associated GTPase 1): involved in, ISS; IEA; ISO
- Mtg2 (mitochondrial ribosome associated GTPase 2): involved in, IEA; ISO
- Nsun3 (NOL1/NOP2/Sun domain family member 3): involved in, ISS; IEA; ISO
- Shmt2 (serine hydroxymethyltransferase 2 (mitochondrial)): involved in, IMP PMID:29323231; IMP PMID:29452640; IEA; ISO
- Taco1 (translational activator of mitochondrially encoded cytochrome c oxidase I): acts upstream of or within, IMP (has input mt-Co1) PMID:27319982 | involved in, IEA

Further genes annotated to more specific terms (19):
C1qbp, Cdk5rap1, Coa3, Ddx3x, Fastkd2, Fastkd3, Gm55359, Malsu1, Mettl8, Mpv17l2, Nfat5, Ngrn, Rmnd1, Rpusd3, Rpusd4, Slc6a6, Trmt10c, Trub2, Uqcc2
